GO term: heme transmembrane transport
Species: Homo sapiens
Database: Gene Ontology annotations
Description: The process in which heme, any compound of iron complexed in a porphyrin (tetrapyrrole) ring, is transported from one side of a membrane to the other by means of some agent such as a transporter or pore.
Identifier: GO:0035351
Synonyms: heme membrane transport
Parent terms: is a heme transport; is a iron ion transmembrane transport
Aspect: biological process
Evidence codes: IDA direct assay; IMP mutant phenotype

Genes annotated directly (2):
- ABCC5 (ATP binding cassette subfamily C member 5): involved in, IMP PMID:24836561
- ABCB6 (ATP binding cassette subfamily B member 6 (LAN blood group)): involved in, IDA PMID:33007128
